Organism: Homo sapiens
Source: miEAA, GO Annotations indirect mature

microRNAs (126):
- hsa-let-7a-5p
- hsa-let-7b-5p
- hsa-let-7c-5p
- hsa-let-7d-5p
- hsa-let-7e-5p
- hsa-let-7f-5p
- hsa-let-7g-5p
- hsa-let-7i-5p
- hsa-miR-1199-3p
- hsa-miR-1225-3p
- hsa-miR-1225-5p
- hsa-miR-1229-5p
- hsa-miR-1253
- hsa-miR-125b-5p
- hsa-miR-128-3p
- hsa-miR-129-1-3p
- hsa-miR-129-2-3p
- hsa-miR-1301-3p
- hsa-miR-1303
- hsa-miR-130a-3p
- hsa-miR-130b-3p
- hsa-miR-149-5p
- hsa-miR-15a-5p
- hsa-miR-16-5p
- hsa-miR-18a-3p
- hsa-miR-18b-3p
- hsa-miR-192-5p
- hsa-miR-193b-3p
- hsa-miR-202-3p
- hsa-miR-21-5p
- hsa-miR-215-5p
- hsa-miR-216b-5p
- hsa-miR-221-5p
- hsa-miR-223-3p
- hsa-miR-24-3p
- hsa-miR-301a-3p
- hsa-miR-301b-3p
- hsa-miR-302a-3p
- hsa-miR-302b-3p
- hsa-miR-302c-3p
- hsa-miR-302d-3p
- hsa-miR-302e
- hsa-miR-30b-5p
- hsa-miR-31-5p
- hsa-miR-3123
- hsa-miR-3128
- hsa-miR-3157-3p
- hsa-miR-3178
- hsa-miR-3189-3p
- hsa-miR-335-5p
- hsa-miR-339-5p
- hsa-miR-3529-5p
- hsa-miR-3613-3p
- hsa-miR-365a-5p
- hsa-miR-365b-5p
- hsa-miR-3666
- hsa-miR-372-3p
- hsa-miR-373-3p
- hsa-miR-375-3p
- hsa-miR-379-5p
- hsa-miR-3925-5p
- hsa-miR-3929
- hsa-miR-4284
- hsa-miR-4295
- hsa-miR-4451
- hsa-miR-4458
- hsa-miR-4475
- hsa-miR-4478
- hsa-miR-4486
- hsa-miR-4500
- hsa-miR-4536-5p
- hsa-miR-454-3p
- hsa-miR-4649-5p
- hsa-miR-4650-3p
- hsa-miR-4670-3p
- hsa-miR-4684-5p
- hsa-miR-4687-5p
- hsa-miR-4696
- hsa-miR-4775
- hsa-miR-4793-3p
- hsa-miR-4799-5p
- hsa-miR-484
- hsa-miR-485-5p
- hsa-miR-508-5p
- hsa-miR-519a-3p
- hsa-miR-519b-3p
- hsa-miR-519c-3p
- hsa-miR-520a-3p
- hsa-miR-520b-3p
- hsa-miR-520c-3p
- hsa-miR-520d-3p
- hsa-miR-520e-3p
- hsa-miR-548an
- hsa-miR-548c-3p
- hsa-miR-555
- hsa-miR-577
- hsa-miR-580-3p
- hsa-miR-6077
- hsa-miR-6079
- hsa-miR-615-3p
- hsa-miR-619-3p
- hsa-miR-6499-5p
- hsa-miR-6512-3p
- hsa-miR-661
- hsa-miR-665
- hsa-miR-6720-5p
- hsa-miR-6729-5p
- hsa-miR-6770-5p
- hsa-miR-6779-3p
- hsa-miR-6809-5p
- hsa-miR-6849-3p
- hsa-miR-6884-5p
- hsa-miR-6888-5p
- hsa-miR-7-5p
- hsa-miR-708-5p
- hsa-miR-7160-5p
- hsa-miR-7162-3p
- hsa-miR-766-3p
- hsa-miR-7703
- hsa-miR-7851-3p
- hsa-miR-7977
- hsa-miR-8073
- hsa-miR-874-3p
- hsa-miR-93-3p
- hsa-miR-939-3p
- hsa-miR-98-5p

microRNA set: mitochondrial DNA repair (GO:0043504)
